Organism: Xenopus laevis
Source: Gene Ontology annotations
Aspect: molecular function
Evidence codes: IEA electronic annotation

Genes annotated directly: enables, IEA (6):
clca3p.S, clca4.L, clca1.3.L, clca3p.L, clca1.2.L, clca1.L

GO term: intracellularly calcium-gated chloride channel activity
Enables the transmembrane transfer of chloride by a channel that opens in response to stimulus by a calcium ion or ions. Transport by a channel involves catalysis of facilitated diffusion of a solute (by an energy-independent process) involving passage through a transmembrane aqueous pore or channel, without evidence for a carrier-mediated mechanism.
Identifier: GO:0005229
Synonyms: intracellular calcium activated chloride channel activity
Parent terms: is a chloride channel activity; is a ligand-gated monoatomic anion channel activity; is a intracellularly calcium-gated channel activity
